microRNA set: GO0048026 positive regulation of mrna splicing via spliceosome
Species: Mus musculus
Database: miEAA, miRWalk GO mature

microRNAs (2):
mmu-miR-136-5p, mmu-miR-24-3p
